MAPKAPK2
Homo sapiens, Harmonizome dataset Pathway Commons Protein-Protein Interactions

mitogen-activated protein kinase-activated protein kinase 2. This gene encodes a member of the Ser/Thr protein kinase family. This kinase is regulated through direct phosphorylation by p38 MAP kinase. In conjunction with p38 MAP kinase, this kinase is known to be involved in many cellular processes including stress and inflammatory responses, nuclear export, gene expression regulation and cell proliferation. Heat shock protein HSP27 was shown to be one of the substrates of this kinase in vivo. Two transcript variants encoding two different isoforms have been found for this gene. [provided by RefSeq, Jul 2008] (NCBI Entrez Gene Database, 9261)

Link: http://www.ncbi.nlm.nih.gov/gene/9261
Set type: interacting protein
Association: protein-protein associations from low-throughput or high-throughput protein-protein interaction data
Measurement: association by data aggregation

Genes (680):
AATF, ABI1, ABR, ACAP2, ACSF2, ACTB, ACTC1, ADRM1, AGK, AGO2, AKAP8, AKT1, ALOX5, ANAPC7, ANKFY1, ANXA2, ANXA6, ANXA9, AP1S1, AP2A1, AP2A2, AP2B1, AP2M1, AP3B1, AP3D1,
AP3M1, AP3S1, APPL2, ARAF, ARAP3, ARCN1, ARF6, ARFGEF1, ARFGEF2, ARFRP1, ARHGAP1, ARHGAP12, ARHGAP17, ARHGAP18, ARHGAP8, ARHGEF1, ARHGEF10L, ARHGEF2, ARHGEF26, ARL15, ARL2, ARL5A, ARL6IP1, ARL8B, ARPC5,
ATAD3A, ATG3, ATP6V0C, ATP6V1A, ATP6V1B2, ATP6V1C2, ATP6V1D, ATP6V1E1, ATP6V1H, ATR, BAG2, BAIAP2, BCAP31, BCL2L1, BCLAF1, BIN1, BLOC1S1, BLOC1S2, BLOC1S4, BNIP1, CAB39, CALM1, CALR, CAPRIN1, CASK,
CCDC8, CDC23, CDC25A, CDC25B, CDC25C, CDC42, CDC42BPB, CDC42BPG, CDC42SE2, CDIPT, CDK1, CDK11A, CDK5, CHEK1, CHMP6, CHP1, CIB1, CISD2, CKAP5, CLASP2, CLCN7, CLN5, CLPB, CLTA, CLTC,
CNBP, COG3, COG4, COG5, COPB1, COPB2, COPE, COPS5, COPZ1, CPLX1, CREB1, CSNK1D, CSNK2A2, CSNK2B, CTSA, CUL3, CUL7, CUX1, DCTN2, DDX17, DDX18, DDX21, DDX27, DDX3X, DDX3Y,
DDX5, DDX54, DES, DGKQ, DHX15, DHX9, DIAPH1, DKC1, DNM1L, DOCK1, DOCK5, DOP1B, DTNBP1, DUSP3, DUSP9, DYNC1I2, DYNC1LI1, DYNC1LI2, DYNLL1, DYNLRB1, ECSIT, EEF2, EEF2K, EGFR, EHD1,
EHD4, ELAVL1, ELMO3, EMD, EPB41L2, EPB41L5, EPHB2, EPPK1, ERBB3, ERBIN, ERGIC1, ERGIC2, ERLIN2, ESR1, ETV1, EWSR1, EXOC1, EXOC2, EXOC3, EXOC4, EXOC5, EXOC6, EXOC7, EXOC8, EXOSC10,
EXPH5, FERMT1, FGD3, FGD4, FIG4, FLII, FLNA, FNBP1L, FTSJ3, FUS, GADD45GIP1, GAK, GALC, GAPDH, GAPVD1, GBA1, GBF1, GDI2, GM2A, GNA11, GNAQ, GNL3, GOLGA7, GOLIM4, GOLPH3,
GOLPH3L, GOLT1B, GOPC, GOSR1, GOSR2, GPRC5A, GRTP1, GSK3B, GSN, GTPBP1, GTPBP4, H2AX, HACD3, HAUS1, HAUS3, HAX1, HDAC1, HDAC2, HGS, HIP1, HIP1R, HLA-B, HNRNPA0, HNRNPA1, HNRNPA1L2,
HNRNPA3, HNRNPF, HNRNPK, HNRNPM, HNRNPR, HOOK1, HOOK2, HSF1, HSP90AA1, HSPA1L, HSPA8, HSPB1, HTT, ILF2, ILK, IQGAP1, IRF9, IST1, ITPK1, JAK1, JUP, KHDRBS1, KIF11, KIF5B, KLC1,
KLC2, KLC4, KNTC1, KRT18, KRT20, LAMP1, LAMP2, LAMTOR3, LANCL1, LEMD3, LGALS7B, LIMK1, LIN7C, LRBA, LSG1, LSP1, LYAR, LYN, MAD2L1, MAP1S, MAP2K2, MAP2K3, MAP2K4, MAP2K6, MAPK1,
MAPK11, MAPK13, MAPK14, MAPK15, MAPK3, MAPK6, MAPK7, MAPK8, MAPKAPK3, MAPKAPK5, MARCKSL1, MAZ, MCM2, MDM2, MIDEAS, MKI67, MKNK1, MKNK2, MOB1B, MON2, MOSPD2, MTOR, MVB12A, MVP, MYBBP1A,
MYH9, MYL6, MYL6B, MYO1B, MYO1C, MYO6, MYOF, NAAA, NAGLU, NAPA, NAPG, NAT10, NCAPG, NCCRP1, NCSTN, NEB, NEDD1, NEK6, NEK9, NEU1, NF1, NF2, NIBAN2, NKIRAS2, NOP56,
NPM1, NRAS, NSF, NUCLEOLIN, NUDC, NUMA1, OBSL1, OSBP, OSBPL11, OSBPL3, OSBPL8, OXSR1, PABPC1, PACSIN2, PARN, PARP1, PCTP, PCYOX1, PDCD4, PDS5A, PDS5B, PDZD8, PELP1, PGAM5, PHC2,
PHLDA2, PHLDA3, PIAS1, PICK1, PIK3R1, PIK3R4, PINX1, PITPNA, PITPNM1, PKM, PLA2G4A, PLEC, PLEK2, PLEKHA1, PLEKHF2, PLIN3, PLK1, PMF1, POF1B, PPM1B, PPP1CA, PPP2R1B, PPP2R2A, PPT1, PRKAA1,
PRKAB1, PRKAG1, PRKAR2A, PRKDC, PSAP, PSEN1, PTK2, PTK2B, PTP4A1, PTPN1, PTPN6, PTPN9, RAB13, RAB18, RAB1A, RAB1B, RAB20, RAB21, RAB25, RAB2A, RAB35, RAB3GAP2, RAB43, RAB5A, RAB5B,
RAB7A, RAB8A, RAB9A, RABL2A, RAC1, RALA, RALB, RANBP1, RANGAP1, RAP1A, RAP1GDS1, RAP2B, RB1, RBM14, RBM39, RBMX, RBX1, RCSD1, RDX, REPS1, RHEB, RHOA, RHOF, RHOG, RHOT1,
RHOT2, RIC8A, RIN1, RINT1, RMND1, ROCK1, RPL10, RPL12, RPL13, RPL13A, RPL14, RPL15, RPL17, RPL18, RPL18A, RPL19, RPL21, RPL22, RPL24, RPL27A, RPL28, RPL29, RPL3, RPL36A, RPL36AL,
RPL37A, RPL4, RPL6, RPL7, RPL7A, RPL8, RPLP0, RPN1, RPN2, RPS14, RPS16, RPS18, RPS2, RPS23, RPS26, RPS3A, RPS4X, RPS6, RPS6KA1, RPS6KA3, RPS6KA4, RPS6KA5, RPS8, RPS9, RRAS,
RRAS2, RRP12, RRP1B, RSL1D1, RSU1, RTN4, RUFY1, S100A7, S100A8, SACM1L, SCAMP1, SCAMP2, SCAMP3, SCAMP4, SCARB2, SCFD2, SCYL1, SDF4, SEC22B, SEC31A, SEC61A1, SEC61B, SEC61G, SEL1L, SELENBP1,
SEPTIN10, SEPTIN11, SEPTIN2, SEPTIN7, SEPTIN8, SEPTIN9, SERPINB4, SF3B1, SFN, SFT2D2, SGK3, SH2D3A, SH3BP1, SH3GL2, SH3GLB1, SH3GLB2, SHC1, SHD, SIGMAR1, SKP1, SLC25A5, SLC30A9, SMAD2, SMAD4, SMC1A,
SMC3, SMC4, SMNDC1, SNAP23, SNAP29, SNAPIN, SNF8, SNTB2, SNX1, SNX12, SNX13, SNX14, SNX15, SNX17, SNX2, SNX27, SNX3, SNX4, SNX5, SNX6, SNX7, SNX8, SNX9, SPC25, SRF,
SRRM1, SRSF1, SRSF2, SRSF3, SRSF5, SRSF7, STAM, STARD7, STAT1, STAT3, STAT5A, STAT5B, STAT6, STEAP3, STK38, STK39, STOML2, STX12, STX17, STX18, STX3, STX4, STX5, STX7, STXBP2,
STXBP3, SYK, SYNCRIP, SYNJ2BP, TAGLN2, TAOK1, TAOK3, TAP1, TAP2, TBC1D1, TBC1D10B, TBC1D15, TBC1D17, TBC1D4, TBC1D9B, TCEAL1, TCF3, TECR, TELO2, TF, TFRC, TGFBRAP1, TH, THEM6, THRAP3,
TJP2, TLN1, TM9SF1, TMED1, TNFAIP8, TNK1, TNPO1, TOP1, TOP2A, TOP2B, TP53, TRAPPC3, TRAPPC4, TRAPPC5, TRIM28, TRIM29, TRIP12, TSC1, TSC2, TSG101, TTC19, TTI1, TUBGCP2, TXLNA, U2AF2,
U2SURP, UBB, UBC, UBE2J1, UBTF, UNC93B1, URGCP, USE1, USO1, USP11, USP9X, VAC14, VAMP3, VAPA, VAPB, VARS1, VASP, VPS11, VPS13D, VPS16, VPS18, VPS25, VPS26A, VPS28, VPS29,
VPS33A, VPS33B, VPS35, VPS36, VPS37B, VPS39, VPS45, VPS51, VPS52, VRK1, VTA1, WASH2P, WASHC4, WASHC5, WDFY1, WDFY3, WDR18, WLS, XPO4, XPO7, XPOT, YIF1A, YKT6, YWHAZ, ZFP36,
ZFP36L1, ZFPL1, ZNF512B, ZW10, ZWILCH
